# glucan endo-1,3-alpha-glucosidase activity

Organism: Aspergillus nidulans FGSC A4
Source: Gene Ontology annotations
Aspect: molecular function
Evidence codes: IBA biological aspect of ancestor; IDA direct assay; IEA electronic annotation

Catalysis of the endohydrolysis of (1->3)-alpha-D-glucosidic linkages in isolichenin, pseudonigeran and nigeran.

Genes annotated directly (5):
- ANIA_01604 (protein agnE): enables, IBA; IEA
- ANIA_03790 (protein agnB): enables, IBA; IEA
- ANIA_07349 (protein mutA): enables, IDA PMID:16844780; IBA; IEA
- ANIA_09042 (protein agnC): enables, IEA
- ANIA_11064 (glycoside hydrolase family 71 protein): enables, IEA

Identifier: GO:0051118
Parent terms: is a alpha-glucosidase activity
